# Stylomycin hydrochloride

Organism: Homo sapiens
Source: DSigDB
Evidence: text mining of abstracts

Genes named with it (4):
- ALB (albumin): PMID 22335899, 23028675, 22685655, 21955166, 20505657
- CDT1 (chromatin licensing and DNA replication factor 1): PMID 23916595, 20554623, 20554623, 20018165, 20018165, 20018165
- SLC22A3 (solute carrier family 22 member 3): PMID 22931597, 21927026, 24022811, 24121003, 24312266, 20338150
- F9 (coagulation factor IX): PMID 24121003, 22497510, 23685155, 22809514, 20941387
